CCAT1 (Homo sapiens): relations recorded in curated interaction databases

CCAT1 interacts with ACTB (BioGRID) [PMID 34431227]; AHSG (BioGRID) [PMID 34431227]; ALB (BioGRID) [PMID 34431227]; ANXA2 (BioGRID) [PMID 34431227]; BIRC7 (BioGRID) [PMID 28470345]; CASP14 (BioGRID) [PMID 34431227]; CAVIN2 (BioGRID) [PMID 34431227]; CHTOP (BioGRID) [PMID 34431227]; COL1A1 (BioGRID) [PMID 34431227]; COL1A2 (BioGRID) [PMID 34431227]; DCD (BioGRID) [PMID 34431227]; DDX3X (BioGRID) [PMID 34431227]; DHX9 (BioGRID) [PMID 34431227]; DSG1 (BioGRID) [PMID 34431227]; DSP (BioGRID) [PMID 34431227]; EEF1A1 (BioGRID) [PMID 34431227]; FABP5 (BioGRID) [PMID 34431227]; FAU (BioGRID) [PMID 34431227]; GAPDH (BioGRID) [PMID 34431227]; H1-0 (BioGRID) [PMID 34431227]; H1-2 (BioGRID) [PMID 34431227]; H2AC11 (BioGRID) [PMID 34431227]; H2AC13 (BioGRID) [PMID 34431227]; H2AC15 (BioGRID) [PMID 34431227]; H2AC16 (BioGRID) [PMID 34431227].
CCAT1 interacts with H2AC17 (BioGRID) [PMID 34431227]; H2BC15 (BioGRID) [PMID 34431227]; H4C1 (BioGRID) [PMID 34431227]; H4C11 (BioGRID) [PMID 34431227]; H4C12 (BioGRID) [PMID 34431227]; H4C13 (BioGRID) [PMID 34431227]; H4C14 (BioGRID) [PMID 34431227]; H4C15 (BioGRID) [PMID 34431227]; H4C16 (BioGRID) [PMID 34431227]; H4C2 (BioGRID) [PMID 34431227]; H4C3 (BioGRID) [PMID 34431227]; H4C4 (BioGRID) [PMID 34431227]; H4C5 (BioGRID) [PMID 34431227]; H4C6 (BioGRID) [PMID 34431227]; H4C8 (BioGRID) [PMID 34431227]; H4C9 (BioGRID) [PMID 34431227]; HBB (BioGRID) [PMID 34431227]; HNRNPK (BioGRID) [PMID 34431227]; HRNR (BioGRID) [PMID 34431227]; HSPD1 (BioGRID) [PMID 34431227]; IGF2BP1 (BioGRID) [PMID 34431227]; ILF3 (BioGRID) [PMID 34431227]; JUP (BioGRID) [PMID 34431227]; MED23 (BioGRID) [PMID 34431227]; MRPS30 (BioGRID) [PMID 34431227].
CCAT1 interacts with MS4A1 (BioGRID) [PMID 34431227]; MYF5 (BioGRID) [PMID 34431227]; MYH11 (BioGRID) [PMID 34431227]; PGK1 (BioGRID) [PMID 34431227]; PKP1 (BioGRID) [PMID 34431227]; PTPN13 (BioGRID) [PMID 34431227]; PUM1 (BioGRID) [PMID 34431227]; QARS1 (BioGRID) [PMID 34431227]; RBMX (BioGRID) [PMID 34431227]; RPL19 (BioGRID) [PMID 34431227]; RPL22 (BioGRID) [PMID 34431227]; RPL23A (BioGRID) [PMID 34431227]; RPL27 (BioGRID) [PMID 34431227]; RPL27A (BioGRID) [PMID 34431227]; RPL35 (BioGRID) [PMID 34431227]; RPL8 (BioGRID) [PMID 34431227]; RPS25 (BioGRID) [PMID 34431227]; RPS3 (BioGRID) [PMID 34431227]; RPS3A (BioGRID) [PMID 34431227]; RPTOR (BioGRID) [PMID 34431227]; SAFB2 (BioGRID) [PMID 34431227]; SLC35F3 (BioGRID) [PMID 34431227]; TGM3 (BioGRID) [PMID 34431227]; TNFAIP2 (BioGRID) [PMID 34431227]; TOP1 (BioGRID) [PMID 34431227].
CCAT1 interacts with TRAJ56 (BioGRID) [PMID 34431227]; TXN (BioGRID) [PMID 34431227]; USP49 (BioGRID) [PMID 34431227]; VANGL1 (BioGRID) [PMID 34431227]; VIM (BioGRID) [PMID 34431227]; ZNF628 (BioGRID) [PMID 34431227].